Cell type: Gamma delta(γδ) T cell, Skin
Species: Homo sapiens
Database: CellMarker 2.0
Cell Ontology: CL:0000798
Papers: Unique molecular signatures typify skin inflammation induced by chemical allergens and irritants. Allergy 2021 (PMID 34174113)
Tissue: Skin
Condition: normal

Marker genes (5):
- NCAM1 (neural cell adhesion molecule 1): experiment (PMID 34174113)
- NCR1 (natural cytotoxicity triggering receptor 1): experiment (PMID 34174113)
- STYK1 (STY kinase 1): experiment (PMID 34174113)
- TRD (T cell receptor delta locus): reported as TCRD; experiment (PMID 34174113)
- TRG (T cell receptor gamma locus): reported as TCRG; experiment (PMID 34174113)
